Organism: Caenorhabditis elegans
Source: WormEnrichr library GO Biological Process AutoRIF Predicted zscore
Set type: genes predicted for the term from their co-expression with genes already linked to it

Genes (200):
mgl-3, egl-2, tom-1, rga-6, scpr-1, pitp-1, R10F2.5, cyld-1, gar-1, unc-16, pad-1, unc-80, F26F12.3, nxf-1, M03C11.1, pdfr-1, aakg-1, F54C8.6, pde-3, F21D12.3, R02F2.1, jip-1, unc-10, ubc-8, K05F1.6,
marc-5, kin-1, mpz-1, C01F1.6, daf-4, eat-4, cah-6, egl-8, trp-2, exp-2, hpo-11, unc-26, prhg-1, grk-2, dgk-3, B0546.3, gar-2, F10E7.9, hecd-1, nrx-1, Y54G2A.26, dmsr-8, fbxa-152, ilcr-1, gcy-28,
nhr-88, mfsd-6, par-1, fbxa-24, mca-3, twk-2, acr-5, bug-1, mgl-2, hda-4, B0511.12, akap-1, rskn-1, ptp-3, sma-9, F54C9.7, T28D6.5, Y50D7A.8, nhl-2, mnk-1, seb-3, cab-1, lin-14, camt-1, ptl-1,
F41H10.3, tyra-3, unc-103, F56C9.10, eat-6, egl-10, olrn-1, T12A7.2, scrm-1, R04E5.8, tbc-8, C03H5.6, ptc-1, xbx-5, sul-2, vps-50, pmr-1, lin-59, pde-2, frm-4, osm-3, pcf-11, kcnl-1, phkb-1, glc-3,
bris-1, unc-79, daf-5, cha-1, gap-3, egl-36, mef-2, T04C9.1, kin-4, M02E1.1, dock-11, gbb-1, gpcp-1, frpr-19, cnk-1, tpa-1, scd-2, gpa-7, ztf-7, Y43F8C.3, ser-3, fmil-1, plx-1, unc-18, rabx-5,
fnip-2, rgs-6, nep-11, plc-1, K11H12.9, dkf-2, trp-4, zfh-2, pkc-1, pghm-1, Y79H2A.3, nrsn-1, aakg-4, lst-6, abts-3, DH11.5, dyn-1, rpi-2, lgc-56, rbf-1, unc-7, pde-1, pdzd-8, sipa-1, dgk-4,
arrd-6, kvs-3, npr-28, egl-21, pac-1, unc-13, mtm-10, nca-2, Y71G10AR.4, sea-2, trk-1, lfi-1, rle-1, ida-1, tub-2, pde-4, rbc-2, rimb-1, hif-1, frm-8, npr-10, egl-4, zfp-1, frpr-5, ncx-4,
qui-1, pll-1, aex-3, pifk-1A, F28C1.3, ckr-2, nte-1, Y53F4B.12, clh-2, frm-1, unc-2, dgk-5, rab-3, tbc-14, jnk-1, amt-3, dgk-1, T28B11.1, dop-5, ztf-17, F19C6.3, unc-11, Y55B1AR.2, F54G2.1, cdka-1

Gene list: mRNA metabolic process (GO:0016071)
